peptide biosynthetic process (GO:0043043)
Homo sapiens, miEAA, GO Annotations indirect mature

microRNAs (121):
- hsa-let-7b-5p
- hsa-miR-103a-3p
- hsa-miR-107
- hsa-miR-10b-3p
- hsa-miR-1179
- hsa-miR-1185-1-3p
- hsa-miR-1185-2-3p
- hsa-miR-1233-5p
- hsa-miR-1273h-5p
- hsa-miR-1285-3p
- hsa-miR-140-3p
- hsa-miR-147a
- hsa-miR-148a-3p
- hsa-miR-148b-3p
- hsa-miR-149-3p
- hsa-miR-152-3p
- hsa-miR-155-5p
- hsa-miR-15a-5p
- hsa-miR-15b-5p
- hsa-miR-16-5p
- hsa-miR-186-3p
- hsa-miR-195-5p
- hsa-miR-19a-5p
- hsa-miR-19b-1-5p
- hsa-miR-19b-2-5p
- hsa-miR-2052
- hsa-miR-21-5p
- hsa-miR-2113
- hsa-miR-223-5p
- hsa-miR-24-3p
- hsa-miR-26b-5p
- hsa-miR-297
- hsa-miR-302c-3p
- hsa-miR-30b-3p
- hsa-miR-31-5p
- hsa-miR-3153
- hsa-miR-3156-5p
- hsa-miR-3187-5p
- hsa-miR-328-5p
- hsa-miR-331-3p
- hsa-miR-3689a-3p
- hsa-miR-3689b-3p
- hsa-miR-3689c
- hsa-miR-3942-3p
- hsa-miR-3973
- hsa-miR-424-5p
- hsa-miR-4253
- hsa-miR-4286
- hsa-miR-4292
- hsa-miR-4446-5p
- hsa-miR-4455
- hsa-miR-4505
- hsa-miR-4640-5p
- hsa-miR-4697-3p
- hsa-miR-4726-5p
- hsa-miR-4728-5p
- hsa-miR-4738-5p
- hsa-miR-4777-5p
- hsa-miR-4779
- hsa-miR-484
- hsa-miR-485-5p
- hsa-miR-493-5p
- hsa-miR-497-5p
- hsa-miR-498-5p
- hsa-miR-5010-3p
- hsa-miR-5100
- hsa-miR-511-3p
- hsa-miR-5189-5p
- hsa-miR-518d-5p
- hsa-miR-518e-5p
- hsa-miR-518f-5p
- hsa-miR-519a-5p
- hsa-miR-519b-5p
- hsa-miR-519c-5p
- hsa-miR-520c-5p
- hsa-miR-520f-3p
- hsa-miR-520g-3p
- hsa-miR-520h
- hsa-miR-522-5p
- hsa-miR-523-5p
- hsa-miR-526a-5p
- hsa-miR-561-3p
- hsa-miR-567
- hsa-miR-574-5p
- hsa-miR-5787
- hsa-miR-6076
- hsa-miR-6089
- hsa-miR-612
- hsa-miR-615-3p
- hsa-miR-6499-3p
- hsa-miR-6508-3p
- hsa-miR-6721-5p
- hsa-miR-6731-5p
- hsa-miR-6733-5p
- hsa-miR-6739-5p
- hsa-miR-6756-5p
- hsa-miR-6758-5p
- hsa-miR-6766-5p
- hsa-miR-6778-5p
- hsa-miR-6779-5p
- hsa-miR-6780a-5p
- hsa-miR-6783-5p
- hsa-miR-6785-5p
- hsa-miR-6791-5p
- hsa-miR-6797-3p
- hsa-miR-6799-5p
- hsa-miR-6805-5p
- hsa-miR-6818-5p
- hsa-miR-6838-5p
- hsa-miR-6856-5p
- hsa-miR-6860
- hsa-miR-6862-5p
- hsa-miR-6867-5p
- hsa-miR-6883-5p
- hsa-miR-6885-5p
- hsa-miR-7106-5p
- hsa-miR-8068
- hsa-miR-8085
- hsa-miR-892c-5p
- hsa-miR-9-3p
- hsa-miR-939-3p
